CLN5 (Homo sapiens): relations recorded in MSigDB transcription factor motif sets

CLN5 has its expression controlled by CEBPA; CEBPB; ELK1; FOXF2; FOXJ1; FOXO4; FOXQ1; GATA1; HNF4A; LEF1; POU2F1; TP53.